TG(20:4(5Z,8Z,11Z,14Z)/20:3(5Z,8Z,11Z)/18:4(6Z,9Z,12Z,15Z))
Homo sapiens, Harmonizome dataset HMDB Metabolites of Enzymes

Link: http://www.hmdb.ca/metabolites/HMDB54149
Set type: metabolite
Association: protein-metabolite associations by manual literature curation
Measurement: association by literature curation

Genes (34):
APOA1, APOA4, APOA5, APOB, APOC3, APOE, CD36, CEL, CES1, CETP, CPT1A, CPT1B, CPT2, DGAT1, DGAT2, LIPA, LIPC, LIPE, LIPF, LIPG, LPL, MGLL, MOGAT1, MOGAT2, MOGAT3,
MTTP, P4HB, PLB1, PNLIP, PNLIPRP1, PNLIPRP2, PNPLA3, PNPLA4, SLC27A1
